# NU2058

Organism: Homo sapiens
Source: Probes & Drugs

Targets (14):
- AMPC: biochemical pActivity 4.4
- CCNA1 (cyclin A1): biochemical pActivity 4.77
- CCNA2 (cyclin A2): biochemical pActivity 4.77
- CCNB1 (cyclin B1): biochemical pActivity 5.16; cellular pActivity 4.58
- CCNB2 (cyclin B2): biochemical pActivity 5.16
- CCNB3 (cyclin B3): biochemical pActivity 5.16
- CDK1 (cyclin dependent kinase 1): biochemical pActivity 5.16; cellular pActivity 4.58
- CDK2 (cyclin dependent kinase 2): inhibitor; biochemical pActivity 4.77; cellular pActivity 4.92
- CDK5 (cyclin dependent kinase 5): biochemical pActivity 4.01
- CLK1 (CDC like kinase 1): biochemical pActivity 5.77
- DYRK1A (dual specificity tyrosine phosphorylation regulated kinase 1A): biochemical pActivity 5.21
- MAP3K5 (mitogen-activated protein kinase kinase kinase 5): biochemical pActivity 4.6
- MAPK3 (mitogen-activated protein kinase 3): biochemical pActivity 5.21
- PIN1 (peptidylprolyl cis/trans isomerase, NIMA-interacting 1): biochemical pActivity 5.25
